# Nkx2-2 (NK2 homeobox 2)

Organism: Rattus norvegicus
Source: TransmiR v3, literature

Activated microRNAs (2):
- rno-mir-132: PMID 27402838
- rno-mir-212: PMID 27402838
